Organism: Mus musculus
Source: Gene Ontology annotations
Aspect: molecular function
Evidence codes: IBA biological aspect of ancestor; IDA direct assay; IEA electronic annotation; IPI physical interaction; ISO sequence orthology; ISS sequence or structural similarity

Genes annotated directly (11):
- Dynlt4 (dynein light chain Tctex-type 4): enables, IEA; ISO PMID:23789093
- Fer (FER tyrosine kinase): enables, IPI with UniProtKB:P62136 PMID:16732323
- Phactr4: enables, IDA PMID:17609112
- Ppp1ca: enables, ISO; IEA
- Ppp1cc: enables, ISO; IEA
- Ppp1r10: enables, IBA; ISO; IEA
- Ppp1r9b: enables, ISO; IEA
- Sh3rf2 (SH3 domain containing ring finger 2): enables, ISS; IBA; IEA; ISO
- Smtnl1 (smoothelin-like 1): enables, IPI with Ppp1r12a PMID:20634291
- Tmem225 (transmembrane protein 225): enables, IPI with Ppp1cc (has input Ppp1cc) PMID:25605614
- Tprn (taperin): enables, ISS; IEA; ISO

Genes annotated directly: enables, IEA; ISO (4):
- Adissp (adipose secreted signaling protein)
- Kcnq1 (potassium voltage-gated channel, subfamily Q, member 1)
- Ppp1r15b
- Shoc2 (Shoc2, leucine rich repeat scaffold protein)

Genes annotated directly: enables, ISO (11):
- Phactr1
- Cdc5l (cell division cycle 5-like)
- Akap11 (A kinase anchor protein 11)
- Pawr (pro-apoptotic WT1 regulator)
- Cdc5lrt8 (cell division cycle 5 like, retrotransposed 8)
- Cdc5lrt9 (cell division cycle 5 like, retrotransposed 9)
- Stau1 (staufen double-stranded RNA binding protein 1)
- Pirb (paired Ig-like receptor B)
- Ppp1r9a
- Lmna (lamin A)
- Ppp1r15a

Genes annotated directly: enables, IBA (8):
Ppp1r3g, Ppp1r3b, Ppp1r3c, Ppp1r11, Ppp1r3e, Ppp1r3d, Ppp1r3a, Ppp1r3f

GO term: protein phosphatase 1 binding
Binding to a protein phosphatase 1.
Identifier: GO:0008157
Parent terms: is a protein phosphatase binding
